Gene set: Astroblastoma
Species: Homo sapiens
Database: Harmonizome dataset DISEASES Text-mining Gene-Disease Association Evidence Scores 2025
Set type: disease
Association: gene-disease associations from automated text-mining of biomedical literature
Measurement: association by text-mining

Genes (110):
BEND2, MN1, OLIG2, CXXC5, MAMLD1, PATZ1, FOXR2, EWSR1, IDH1, GFAP, MYBL1, KIAA1549, BRAF, EZHIP, RELA, ATRX, YAP1, H3-3A, SMARCB1, MYB, H3C2, SYP, CDKN2A, NF1, TERT,
MYCN, GTSE1, L1CAM, IDH2, MGMT, NCOA1, H3-3B, BCORL1, TP53, CD99, QKI, LEUTX, PCDHGA1, PCGF1, RBFOX3, FAM131B, CD99L2, PRRX2, TACC1, NUTM1, FGFR1, SIRAL1, H3C3, CCNB3, NF2,
EGFR, PLAGL1, H3C14, BEND5, ENO2, PTEN, H3C12, SOX14, SEC14L2, SOX10, SMARCA4, CD34, ADGRG7, SMARCAD1, PARP8, ROS1, MTMR3, GPATCH2, NCOA2, NAB2, FAM107A, NACC2, FUBP1, DUX4, RNF130,
SLCO5A1, PRKCA, RFX3, RBM10, ALK, PDPN, VEZT, STK36, JMJD1C, TACC3, KRT75, TSC2, SHTN1, PCIF1, PDGFRA, SHH, NTRK1, IRX2, MYOG, AGBL4, SHISA8, CUX2, LIN28A, TTYH1, FOXJ1,
SRGAP2, SRGAP3, ZC3H7B, SHCBP1, RABEP1, SATB2, NCAM1, CELSR1, LARGE1, ZNF394
